Organism: Homo sapiens
Source: Human Phenotype Ontology gene annotations

Genes with this phenotype in their diseases (2):
- LMX1B (LIM homeobox transcription factor 1 beta): Nail-patella syndrome (ORPHA:2614, very rare)
- PRKG1 (protein kinase cGMP-dependent 1): aortic aneurysm, familial thoracic 8 (OMIM:615436, 1/31)

Phenotype: Coronary artery dissection
Acute occurrence of a dissection (tear within the tunica intima and entry of blood into the tunica media) of a coronary artery.
Identifier: HP:0006702
Parent terms: is a Abnormal coronary artery morphology
